Therapeutic Target Database, literature-reported target

Drugs by highest clinical status
Investigative: Grassystatin a (inhibitor)

Function: Involved in ER-stress induced apoptosis. Cleaves caspase-1. Involved in the activation cascade of caspases responsible for apoptosis execution. Promotes IL-1 beta processing by ICE, so may also have a role in inflammatory responses.
EC number: EC 3.4.22.57
Class: Peptidase
Synonyms: ICH-3 protease; Casp4 of Mus musculus
Gene: Casp4
Target: Caspase-11 (CASP11)
